very-low-density lipoprotein particle assembly (GO:0034379)
Homo sapiens, miEAA, GO Annotations indirect mature

microRNAs (225):
hsa-miR-4421, hsa-miR-125a-3p, hsa-miR-520e-3p, hsa-miR-34a-3p, hsa-miR-5001-3p, hsa-miR-26a-1-3p, hsa-miR-302b-3p, hsa-miR-1913, hsa-miR-5010-5p, hsa-miR-548p, hsa-miR-4644, hsa-miR-664a-5p, hsa-miR-377-5p, hsa-miR-4441, hsa-miR-500b-3p, hsa-miR-3926, hsa-miR-6864-3p, hsa-miR-624-5p, hsa-miR-3620-3p, hsa-miR-3679-3p, hsa-miR-4756-5p, hsa-miR-30c-5p, hsa-miR-548ah-3p, hsa-miR-519e-5p, hsa-miR-1234-3p,
hsa-miR-4707-3p, hsa-miR-4649-5p, hsa-miR-17-5p, hsa-miR-302a-3p, hsa-miR-4525, hsa-miR-520c-3p, hsa-miR-340-5p, hsa-miR-3613-3p, hsa-miR-329-5p, hsa-miR-221-3p, hsa-miR-625-5p, hsa-miR-6771-3p, hsa-miR-6862-3p, hsa-miR-4684-5p, hsa-miR-8085, hsa-miR-6826-3p, hsa-miR-519d-3p, hsa-miR-665, hsa-miR-4768-3p, hsa-miR-548ae-3p, hsa-miR-7160-5p, hsa-miR-7703, hsa-miR-18a-3p, hsa-miR-548ac, hsa-miR-3175,
hsa-miR-328-3p, hsa-miR-3190-5p, hsa-miR-4478, hsa-miR-1303, hsa-miR-335-5p, hsa-miR-3934-5p, hsa-miR-3672, hsa-miR-26a-5p, hsa-miR-5197-3p, hsa-miR-548aj-3p, hsa-miR-185-5p, hsa-miR-551b-5p, hsa-miR-6756-3p, hsa-miR-1911-5p, hsa-miR-548x-3p, hsa-miR-5695, hsa-miR-764, hsa-miR-20b-5p, hsa-miR-2278, hsa-miR-939-5p, hsa-miR-20a-5p, hsa-miR-548aq-3p, hsa-miR-3065-3p, hsa-miR-6784-3p, hsa-miR-373-3p,
hsa-miR-4665-5p, hsa-miR-302d-3p, hsa-miR-484, hsa-miR-520h, hsa-miR-508-5p, hsa-miR-619-5p, hsa-miR-4723-5p, hsa-miR-6869-5p, hsa-miR-593-3p, hsa-miR-3150a-3p, hsa-miR-4727-5p, hsa-miR-4453, hsa-miR-6069, hsa-miR-6884-5p, hsa-miR-4794, hsa-miR-10b-5p, hsa-miR-4739, hsa-miR-520g-3p, hsa-miR-4691-3p, hsa-miR-4468, hsa-miR-193b-3p, hsa-miR-4649-3p, hsa-miR-4267, hsa-miR-520a-3p, hsa-miR-3127-3p,
hsa-miR-3664-3p, hsa-miR-4538, hsa-miR-1827, hsa-miR-4793-3p, hsa-miR-5589-5p, hsa-miR-500a-3p, hsa-miR-2681-3p, hsa-miR-124-3p, hsa-miR-769-5p, hsa-miR-485-5p, hsa-miR-6870-5p, hsa-miR-510-5p, hsa-miR-6720-5p, hsa-miR-5186, hsa-miR-6763-5p, hsa-miR-4722-5p, hsa-miR-520d-3p, hsa-miR-5690, hsa-miR-6753-5p, hsa-miR-186-5p, hsa-miR-4271, hsa-miR-125b-5p, hsa-miR-548d-3p, hsa-miR-302e, hsa-miR-520b-3p,
hsa-miR-339-5p, hsa-miR-4306, hsa-miR-6738-3p, hsa-miR-198, hsa-miR-6849-3p, hsa-miR-885-5p, hsa-miR-5011-3p, hsa-miR-6818-3p, hsa-miR-515-5p, hsa-miR-548s, hsa-miR-26b-5p, hsa-miR-6817-5p, hsa-miR-3929, hsa-miR-3910, hsa-miR-6871-3p, hsa-miR-5583-3p, hsa-miR-512-5p, hsa-miR-7113-5p, hsa-miR-548q, hsa-miR-512-3p, hsa-miR-874-5p, hsa-miR-548bb-3p, hsa-miR-548z, hsa-miR-7151-5p, hsa-miR-324-3p,
hsa-miR-4731-5p, hsa-miR-4486, hsa-miR-519d-5p, hsa-miR-6506-5p, hsa-miR-4432, hsa-miR-215-5p, hsa-miR-5698, hsa-miR-4786-5p, hsa-miR-98-5p, hsa-miR-5699-3p, hsa-miR-526b-3p, hsa-miR-561-3p, hsa-miR-10a-5p, hsa-miR-939-3p, hsa-miR-4327, hsa-miR-502-5p, hsa-miR-499b-5p, hsa-miR-4696, hsa-miR-548h-3p, hsa-miR-7111-5p, hsa-miR-766-3p, hsa-let-7b-5p, hsa-miR-6847-5p, hsa-miR-4433a-3p, hsa-miR-6086,
hsa-miR-6825-5p, hsa-miR-661, hsa-miR-548c-3p, hsa-miR-106b-5p, hsa-miR-544a, hsa-miR-93-5p, hsa-miR-4257, hsa-miR-5089-5p, hsa-miR-451b, hsa-miR-375-3p, hsa-miR-372-3p, hsa-miR-4270, hsa-miR-548j-3p, hsa-miR-548am-3p, hsa-miR-4695-5p, hsa-miR-6778-3p, hsa-miR-1321, hsa-miR-3714, hsa-miR-150-5p, hsa-miR-1275, hsa-miR-4769-3p, hsa-miR-4682, hsa-miR-30e-5p, hsa-miR-3675-3p, hsa-miR-186-3p,
hsa-miR-506-3p, hsa-miR-6731-5p, hsa-miR-5582-3p, hsa-miR-449b-3p, hsa-miR-655-5p, hsa-miR-4252, hsa-miR-96-3p, hsa-miR-6729-5p, hsa-miR-1343-5p, hsa-miR-100-5p, hsa-miR-6754-5p, hsa-miR-6512-3p, hsa-miR-106a-5p, hsa-miR-6732-3p, hsa-miR-192-5p, hsa-miR-7107-5p, hsa-miR-6808-5p, hsa-miR-183-5p, hsa-miR-6893-5p, hsa-miR-940, hsa-miR-6858-3p, hsa-miR-6895-3p, hsa-miR-8077, hsa-miR-122-3p, hsa-miR-302c-3p
